# DA complex

Organism: Homo sapiens
Source: Harmonizome dataset CORUM Protein Complexes
Set type: protein complex
Association: protein-protein complex associations from curated complexes
Measurement: association by literature curation

Genes (15):
GTF2A1 GTF2A2 TAF1 TAF10 TAF11 TAF12 TAF13 TAF2 TAF3 TAF4 TAF5 TAF6 TAF7 TAF9 TBP

Link: http://mips.helmholtz-muenchen.de/genre/proj/corum/complexdetails.html?id=492
